GO term: regulation of phenotypic switching
Species: Rattus norvegicus
Database: Gene Ontology annotations
Description: Any process that modulates the frequency, rate or extent of phenotypic switching.
Identifier: GO:1900239
Parent terms: is a regulation of cellular process
Regulates: regulates phenotypic switching
Child terms with annotated genes: negative regulation of phenotypic switching (2); positive regulation of phenotypic switching (3)
Aspect: biological process
Evidence codes: ISO sequence orthology

Genes annotated directly (1):
- Myocd (myocardin): involved in, ISO

Further genes annotated to more specific terms (5):
- Dnmt1 (DNA methyltransferase 1)
- Fgf9 (fibroblast growth factor 9)
- Mir140 (microRNA 140)
- Mir18a (microRNA 18a)
- Sod2 (superoxide dismutase 2)
